microRNA set: 15891114
Species: Mus musculus
Database: miEAA, miRBase Pubmed precursor

microRNAs (2):
- mmu-mir-451a
- mmu-mir-452
